Organism: Xenopus tropicalis
Source: Alliance of Genome Resources disease annotations
Evidence codes: IEA electronic annotation

Associated genes (1):
- rps24 (ribosomal protein S24): implicated via orthology, IEA based on RPS24 (Hsa)

Disease: Diamond-Blackfan anemia 3
A Diamond-Blackfan anemia that has material basis in heterozygous mutation in the RPS24 gene on chromosome 10q22.3.
Identifier: DOID:0111887
Synonyms: DBA3; RPS24-RELATED CONDITION; RPS24-related Diamond-Blackfan anemia
Parent terms: is a autosomal dominant disease; is a Diamond-Blackfan anemia
